Gene set: TG(18:1(11Z)/18:3(9Z,12Z,15Z)/18:3(9Z,12Z,15Z))
Species: Homo sapiens
Database: Harmonizome dataset HMDB Metabolites of Enzymes
Link: http://www.hmdb.ca/metabolites/HMDB49569
Set type: metabolite
Association: protein-metabolite associations by manual literature curation
Measurement: association by literature curation

Genes (34):
APOA1, APOA4, APOA5, APOB, APOC3, APOE, CD36, CEL, CES1, CETP, CPT1A, CPT1B, CPT2, DGAT1, DGAT2, LIPA, LIPC, LIPE, LIPF, LIPG, LPL, MGLL, MOGAT1, MOGAT2, MOGAT3,
MTTP, P4HB, PLB1, PNLIP, PNLIPRP1, PNLIPRP2, PNPLA3, PNPLA4, SLC27A1
